Organism: Caenorhabditis elegans
Source: Gene Ontology annotations
Aspect: biological process
Evidence codes: IBA biological aspect of ancestor; IGI genetic interaction; IMP mutant phenotype

Genes annotated directly (8):
- cbp-1 (Protein cbp-1): involved in, IMP PMID:19521535
- ced-9 (Apoptosis regulator ced-9): involved in, IBA
- cep-1 (Transcription factor cep-1): involved in, IMP PMID:19521535
- gen-1 (GEN1 Holliday junction resolvase homolog): involved in, IMP PMID:20661466
- mrt-2 (Cell cycle checkpoint protein RAD1 homolog mrt-2): involved in, IMP PMID:10646593
- prmt-5 (Protein arginine N-methyltransferase 5): involved in, IMP PMID:19521535
- sir-2.1 (NAD-dependent protein deacetylase sir-2.1): involved in, IMP PMID:18923081
- tank-1 (Poly): involved in, IGI with hus-1 PMID:14706351

Complexes and other annotated entities (1):
- Prmt-5-cep-1-cbp-1 complex: involved in, IMP PMID:19521535

Further genes annotated to more specific terms (5):
akt-1, ced-13, msh-2, rad-51, uri-1

GO term: intrinsic apoptotic signaling pathway in response to DNA damage
The series of molecular signals in which an intracellular signal is conveyed to trigger the apoptotic death of a cell. The pathway is induced by the detection of DNA damage, and ends when the execution phase of apoptosis is triggered.
Identifier: GO:0008630
Parent terms: is a DNA damage response; is a intrinsic apoptotic signaling pathway
Child terms with annotated genes: intrinsic apoptotic signaling pathway in response to DNA damage by p53 class mediator (6)
